microRNA set: Ebf3
Species: Mus musculus
Database: miEAA, miRTarBase mature

microRNAs (10):
mmu-miR-181d-5p, mmu-miR-181b-5p, mmu-miR-124-3p, mmu-miR-181c-5p, mmu-miR-466l-5p, mmu-miR-466k, mmu-miR-181a-5p, mmu-miR-466i-5p, mmu-miR-466d-5p, mmu-miR-5098
